Organism: Candida tropicalis MYA-3404
Source: Gene Ontology annotations
Aspect: molecular function
Evidence codes: IEA electronic annotation

Genes annotated directly (1):
- PKC1: enables, IEA

GO term: protein serine kinase activity
Catalysis of the reactions: ATP + protein serine = ADP + protein serine phosphate.
Identifier: GO:0106310
Synonyms: protein-serine kinase activity
Parent terms: is a protein kinase activity
